Organism: Mus musculus
Source: Enrichr library TargetScan microRNA 2017
Set type: predicted targets of a microRNA
Resource: http://www.targetscan.org/

Genes (1186):
Foxc1, Phtf1, Thbs1, Mmd2, Pip4k2a, Cnr1, Bmp3, Qki, Arhgef15, Tpgs2, Tent2, Myo1e, Akap5, Vamp7, Tor1aip2, Tmtc3, Lrrc32, Aoc2, Arid5b, Nanos1, C9ORF78, Riox2, Klhl15, Clmn, Slc1a3,
Ptbp3, Sdhaf2, Adar, Unc5c, Slc39a6, Lmcd1, Alpk2, SGO2, Nell2, Rnmt, REG1A, Slu7, Trappc13, Nsd1, Raph1, Papolg, Sbspon, Srek1ip1, Rab6a, Vps36, Fktn, Slc24a4, ZNF420, Fzd7, Ctnna2,
Krt6b, Dmd, Lmo4, Zfp91, Selenoi, Slc1a2, Dmrt2, Phtf2, Il18r1, Etv5, Shisa4, Dmrtc1b, Tmem182, Abca1, Gjb6, Siah3, Hspb6, Pdp2, Kdm7a, Nfyb, Gata6, Serpinb2, Scn2b, Tmem213, Atp11b,
Zdhhc9, Pax4, Nudt19, Epb41l4b, Kptn, Tab3, Trim66, Fat3, Ubfd1, Tmem242, C10ORF76, Aqr, Slc5a3, C17ORF58, Chd5, Mstn, Arhgap19, Adgrf3, Sema3c, Aff1, Pgm2l1, Zfp322a, Dcun1d5, Asphd2, ISY1-RAB43,
Robo1, Ppp1r37, Fam98a, Atm, Ap5m1, Vsig1, Fam107b, Nipa1, Fam135b, Ppif, Pura, Mtr, Tmem232, St8sia3, Lgalsl, Lancl2, Klhl29, Lonrf2, Mecp2, Nedd4l, C6ORF222, Cx3cr1, Dtx1, Clcn6, Peg3,
Dmac2l, Dnajc6, Ucp3, Rgs20, Nsun6, Nudt11, Ano7, Rundc3b, Map3k2, Mia3, Snx20, Npr3, Kif14, ZNF3, Nudcd3, Zc4h2, Tbc1d30, Ccdc89, Ppp1r3b, Ube2r2, Slc25a20, Abhd3, Isl1, Suclg2, Msl2,
Galnt2, Ikbkb, Bhlhe41, Adgra1, Lrp2, ZNF449, Mysm1, Etv3l, Sh3pxd2a, Fstl5, Setbp1, Ric8b, C9ORF129, Tcea3, Baz2b, Dcaf12l1, C1ORF226, Bcl11a, Kif5a, Rab3d, IFI6, Rab10, Pde8a, Mbnl3, Necab1,
Oit3, Uhmk1, Svip, Inafm1, Rab43, Herc2, Tomm40l, Suclg1, Matn3, Krtap2-4, Tet3, Tmem214, Kcnv1, Ppp6c, R3hdm2, Napa, Stat1, Dnmt1, C19ORF73, Lhfpl6, Asb1, Fnip2, Nf1, Kbtbd2, Rab11a,
Nmt1, Sash1, Sftpb, Creb1, Insl5, Ntng2, Fgfr3, Ppp1r11, Emsy, Map1b, Ift57, Rab3b, Lamp2, Tbc1d4, Rsad1, ZNF398, Disc1, Tmem129, Ankrd50, Atg3, G6pc1, Btbd1, Gtf2a1, Rnf149, Tbc1d12,
Mbl2, Otp, Tgoln2, Anln, Matn1, Zcwpw2, Mmrn2, Uchl5, Zhx3, Abcg4, Topbp1, Enpp6, Neo1, Cox15, Slc25a24, Acvr2a, St6galnac6, Sesn2, Nodal, Fastkd2, Epha3, Bcl2l2, Tmcc1, C1ORF116, Camk1d,
Iws1, Sfxn5, Rbms3, Btbd3, Acot13, Gad1, Kcnip1, Aldh7a1, Nalf1, Rab11fip3, Angpt1, Gli2, Dmac1, En1, Stum, C11ORF45, Eif4ebp1, Srl, Rfx3, Nrbf2, Zfp512, Cdh17, Tead1, Cep57, Vps13c,
Thsd7a, Perp, Rptor, KIAA0895, Mpp7, Myoz2, Erc1, Hsdl1, Neurog2, Crebzf, Vwde, Lgr4, Taf1, Tmtc2, Epha10, Map3k1, Npy1r, Lpgat1, Hira, Plekhg7-ps1, Vhl, Tnrc6c, Rad50, Foxk1, Pcmtd1,
Mxd4, C9orf72, Ano6, Smc2, Cdh6, Rell1, Acads, Gpr158, Plcb1, Gprin3, Dgke, Mff, Slk, Hnrnpd, Grk4, Tmem33, C1ORF56, ZNF169, Fbxo32, Ecel1, Rho, Prss33, Slc30a7, Wnt2, Zdhhc15,
Abcg5, Vgll3, Ube2w, Gpihbp1, Kpna6, Casr, C2ORF80, Cd200r1, Sema6d, Cyp2s1, Gins4, Sdk2, Meis1, Paip2b, Chn1, Creb5, Cd36, Trim2, Clic4, Il1rap, Cep135, Timp2, C2ORF69, Slc6a4, Cnot6,
Flcn, Sox6, Slc6a14, Ccl22, Abcb11, Tmem156, Trmt5, Rims4, Traf6, Extl2, Papola, Eny2, Chst7, Gpx6, Ptpn5, Bltp3a, Adam22, Kcnj3, Fmnl2, Stk35, Tfcp2l1, Nup153, Pard3, Rnf41, Faxc,
Mmp16, Wnt10b, Cdc27, Slc12a3, Appbp2, Stom, Tex261, Zic5, Sox4, Irf6, Lactb2, Mtmr9, Zdhhc14, Ppargc1a, Azin1, Pipox, Cycs, Cntn6, Tmod3, Nsd2, Pnkd, Sema4c, Scgn, Med9, Kmt5c,
Pde5a, Susd5, Rbfa, Cd164, Kcnq3, Nebl, Mme, Foxg1, Nusap1, Lmx1b, Csnk1g1, Onecut2, Neto2, G6pc2, Dido1, Wdr72, Bphl, Zmat2, Slc30a8, C19ORF54, Tm9sf3, Cdk19, Tektl1, Slc26a7, Cntnap2,
Lrp11, Hs6st3, Rnf170, Grem2, Olig2, Dsc2, Irs1, Zmym2, Ppp1r3c, Hnf1b, Adam15, Lxn, Spint3, Tmem52b, Naa38, Tent5d, Podxl, Dstn, Fgfr1, C11ORF57, Dusp29, Nxph1, Mef2c, Bmpr2, Cacna1e,
Rbfox1, Actc1, Ubxn7, Arf4, Dmrtc1a, Fam131b, Ipmk, Rorb, Cyp1a2, Prkce, Eif4a2, Rbak, Crispld2, Rnase6, Klf14, CHRFAM7A, Bcap29, Zfp629, Arl5b, Erbin, Dgkd, Lcmt2, Hbp1, Plxna4, Zcchc10,
Tox4, Rhag, Rbm39, IFNA21, Fam120c, Msantd4, Il23a, Scml2, Vmp1, Hspa4, Samd8, Sptan1, Kctd12, Cd9, Gtf2h2, Eeig2, Ado, Rap2b, Acvr1c, Elmo1, Blnk, Sack1a, Prss23, Proser2, Sphk2,
Foxp2, Srm, Ppm1a, Ss18l1, Dnajb4, Prickle2, Csmd1, Rab27b, Metrnl, Hcfc2, Tet2, Dzip3, Actr2, Syt3, Slc39a10, Exd2, Zfr, Irx4, Pde7b, Chl1, Rtkn2, Tpk1, Rmnd5a, Dpy19l2, Dsel,
Ift38, Ccdc80, Tppp, Cd274, Spata46, Phlpp2, SLC35E2B, Kat2a, Isca1, Ahcyl1, Pdap1, Bhlhe22, Snapc3, ZNF605, Slc35f1, Mgat2, Tnfaip1, Dok6, Slc35d3, Adprh, Ica1l, Ctdspl, Bcat1, Map6, Mns1,
Steap3, Cep78, Tmem106c, Pfas, Pcdhga11, Rbpms, Epha5, Ric3, Adarb2, Uck2, Cep170, Ncoa7, Rab27a, Fkbp5, Sort1, Slc5a7, Qtrt2, Fmod, Srgap3, Tardbp, Actr1b, Arpp19, Ifna4, Mmd, Ncapd3,
Shroom4, Pds5b, Tmem87b, Sgpp1, Kera, Trim32, Nppa, Zfp710, Dpp10, Man1a, Cavin2, Col4a2, Epm2a, Alpk3, Meis2, Skap2, Atp10d, Tmem45a, Rnf38, Zmym3, Lmod1, Mob1b, Golga3, GTF2H2C_2, Pacsin2,
Gabrb3, Umodl1, Stmn3, Capn5, Kctd8, Rbm33, Uqcc1, C20ORF173, Strn, Utp4, Gcn1, C3ORF62, Lrp8, Iffo2, Ctnnbip1, Rabgap1, Erlin2, Atp11c, Gnrhr, Pcgf3, Snx13, Pld3, Gcsam, Slc2a12, Olfm4,
Ptgr3, Pros1, Rbm11, Trdmt1, Ranbp17, Errfi1, Lsamp, Mdh1, Pkib, ZNF780B, Sec24a, Pdk1, Btbd10, Cds1, Adamts5, Sos1, Kcnk10, Il1r1, Primpol, Or51e1, Chrna7, Echdc2, Fen1, Cadm2, Wwc2,
Zmat4, Aff2, Glul, Ghsr, Mprip, Scpep1, St8sia4, Kcna1, Hrh4, Tmprss11b, Speg, Zxdb, Calm1, Lgr5, Tmod2, Abtb3, Cdyl, Pik3c2a, Masp1, Ints14, Cbfa2t2, Mid2, Aars2, Hycc2, Six4,
Fmo2, Ptgdr2, Tns1, Psd3, Mllt6, Epb41l1, Eml4, Bpifa2, Psip1, Rdh10, Srsf1, Mmgt1, Phb1, Gtf3c3, Jcad, Cdk10, Itm2a, Me1, Erbb4, Spcs3, Gse1, Gpr137c, Igf1, Tgm4, Lbr,
Mapk14, Larp1, Mrps27, Enthd1, Pacsin1, Top2a, Enpp5, Capn6, Zcchc9, Scgb3a2, Clspn, Il2ra, Dll3, Crtap, Creg2, Atrn, Atp8b1, Plagl2, Pkp2, Pcdhga8, Pgap1, Plekha2, Fgf11, Kctd9, Pus7,
Wwox, C1ORF115, Gpr45, Zdhhc3, Fam199x, Ccdc71, Arhgef9, Ccnd3, Pi15, Thsd4, Rfx7, Prep, Nucks1, Maf, Gmnc, Atg10, Adcyap1r1, Sh2b3, Nr3c1, Kif1b, Trpc1, Akap13, Clcn5, Dnajc3, Lrrc8b,
Zbtb24, Mctp2, Cdk6, Hpca, Tfrc, Upf1, Parp11, St3gal1, Hecw1, Il7, Galnt12, Lmbr1, Dlgap2, Gpr17, Kif1c, Zfp318, Tmem50a, Tent4b, Myom1, Dram2, Tbx22, Chd9, Galnt13, Cbx6, ZNF530,
Sgcd, Elfn2, Tenm1, Stam, Atp11a, Atraid, Reps2, Ppp3ca, Smyd5, Rsu1, Nabp2, Tmem237, Spock2, Ppp1r12b, Slc17a6, Fam174a, Ube2t, Pus10, Bahcc1, Trim13, Apln, Il16, Uqcrq, Ero1b, Rpp14,
Hipk2, Pag1, Pappa, Naa25, Dctd, Rims2, Fam234b, Ido1, Adamts14, Prkar1a, Ldlrad3, Fbxl20, Kif3a, Kbtbd11, Phkg2, Cyp27b1, Ehd4, Dnaja2, Foxi1, Hoxa1, Pou2af3, C1ORF198, Vsx1, Zfp592, Ralbp1, Tnpo2,
Ubqln2, Pigv, Eef2kmt, Dcaf10, Gldn, Dcaf7, Ctbp1, Dagla, Kctd2, Ubr4, Eif4g2, Gas7, Slc24a2, Samd9l, Esrrg, Mog, Pde6a, Mllt10, Fgd2, Smg1, Sprr1a, Slc41a1, Lmod3, Cyp4v3, Trmt61a,
Rasgrp1, Fa2h, Tmem65, Ppm1l, Tex9, Ankib1, Ndst3, Rps6kb1, Jrk, Kpna4, Apba1, Snx19, Iqgap3, Gng4, Vps37a, Chic1, Dpp6, Zdhhc17, Ano3, C10ORF111, Susd6, Atp1b4, Sptb, Rcor3, Syt4,
Gls, Trappc3l, Rbm14, Ccn4, Kcnmb4, Knop1, Stxbp4, Spag11b, Slc16a9, Golga1, Rbm12, Ankef1, Nfe2l1, Zbtb35, Cntn3, Spopl, Myd88, Naca, Rap2c, Pcdhga7, Syngr3, Dtna, Mctp1, Pank3, Crat,
Ankrd44, KRTAP10-7, Ccdc170, Shisal1, REG1B, Pdzd2, Slc52a3, Klf4, Mdga2, Cgref1, Kank1, Ncoa1, Vapb, Scn9a, Myo6, Oprk1, Ccne1, Prr14l, Stk32b, Pde7a, Tnrc6b, Rai1, Mageb4, Wdfy1, Atp5if1,
Ptprt, Prpf4, Rbm4, Zfyve16, Mmaa, Gria4, Aph1a, Sync, Sorcs1, Adrb1, Zmynd11, Rfx5, Xrra1, Tjp2, Htr7, E2f3, Ace2, Sgsh, Sacm1l, Pdc, CALML5, Kmt5b, Ranbp6, Slc6a6, Sanbr,
Ttbk2, Btbd6, Rpgrip1l, Daglb, Rnls, Cdc42ep3, Dpysl3, Ilf3, Hnmt, Tmem87a, Epm2aip1, Lgals8, Tax1bp1, Ccnd2, Mgat4a, B3galt2, Golm2, Lman1, Pou4f1, Chad, Arhgap26, Bdp1, Cmtm6, Mxd3, Abi2,
Fndc3b, Ptgdr, Lpp, Cep85l, Rnf183, Tmem164, Tpt1, Itprip, Tasor, Ralgps1, Scamp5, Zfp654, Erich3, Spin1, Tmem47, Heatr5a, Cd96, Arhgap5, Lcorl, Atxn3, Sla, Bbs1, Slc71a2, Slc13a5, Stpg1,
Pdlim5, Fam81a, Katnip, Tob2, Samd12, Ctdsp2, Pasd1, Tmem201, Phf8, Recql5, Ptchd1, Timp3, Trmt9b, Spred2, Cald1, Diras2, Eaf1, Slc2a13, Pabir3, Afdn, Gpld1, Entpd1, Ccdc50, C2cd2, Kctd16,
Krt77, Agfg1, Spink5, Phlda1, Cd93, Slc46a1, Emcn, Slamf8, Dusp8, Ppp2r1b, Tfdp1, Xrcc2, Rpa1, Slamf6, Ift70b, Pgr, Sp4, Cmtr2, Golt1b, Tbx2, Kcnn3, Scn3b, Pakap, Ifna2, Stk17b,
Asap2, Rabl3, Chd2, Zfat, Kctd11, Zfp367, Kctd4, Atp2a3, Lgsn, Phyhip, Ets1, Zfp672, Ip6k1, Larp4b, Ms4a2, Golga7, Mtg1, Map3k12, Tmprss6, Lypla1, Plec, Nfat5, GTF2H2C, Cybrd1, Hhip,
Rimklb, Klf16, Cmtr1, Prrx1, Ppm1d, Mdfic, Ehhadh, Ccser1, Lrrc19, Noazfp, Rnf224, Hpse, Serp1, Slc38a4, Paxbp1, Tbc1d23, Phf24, Aebp2, Krt10, Mzt1, Gja5, Pak2, Synrg, Nkd1, Sucnr1,
Akirin2, Mphosph9, Ccdc15, Sec14l3, Dync1li2, Clec4e, Nr2e1, Kalrn, Slc13a1, Ermn, Cdh13, Mtmr3, Gucd1, Ggt6, Zxdc, Rnf157, Rapgef6, Fam169a, SP140L, Ube2j1, Rnf19a, Gtf2h5, Secisbp2l, Slc9a4, Zbtb1,
Ppp2r3a, Iqsec3, Pter, Zkscan8, Acly, Prdm16, Prr27, Zkscan2, Ppp1r3a, Mfn2, Rbpjl, Slc6a1, Syncrip, Ripk1, Hnrnpa2b1, Tfec, Osbpl6, Napepld, Pde10a, Bbs12, Samd5, Tprg1l, Iqck, Timmdc1, U2surp,
Clic5, Fundc2, Fam161b, Pex12, Steap2, Prdx1, Dmrtc2, Tbl1xr1, Otulin, Ltn1, Pfkfb2, Prkca, Serpind1, Alx4, Rtn4ip1, Gpm6b, H2bc21, Srsf12, Sema6a, Dll1, Gpr173, Fam171a1, Ammecr1, Selenot, Prrg1,
Fut9, Ptprj, Eif4h, Vopp1, Mcu, Wnk3, Tmcc3, Msn, Dync2li1, Tmed10

Gene list: mmu-miR-463
